microRNA set: ERCC5
Species: Homo sapiens
Database: miEAA, miRTarBase mature

microRNAs (1):
- hsa-miR-124-3p
